# NR4A2 (nuclear receptor subfamily 4 group A member 2)

Organism: Homo sapiens
Source: ChEA3, ARCHS4 co-expression library
Content: the 300 genes whose expression follows the factor's most closely across public RNA-seq samples

Co-expressed genes (300):
NR4A3, ZNF331, ZFP36, CSRNP1, NR4A1, RGS1, CD83, PER1, GPR183, REL, CREM, NFKBID, FOSB, JUNB, TNFAIP3, C1QB, KLF6, EGR3, CD69, BTG1, TAMALIN, NFKBIA, SGK1, TMEM52B, OLR1,
EGR2, MS4A7, FAM90A14, USP36, RGCC, MAP3K8, FAM90A3, FAM90A18, FAM90A19, CXCL16, SLC2A5, DUSP1, PLK3, SAMSN1, YPEL5, EIF1, ARID5A, FAM90A16, RASGEF1B, HBEGF, SLC11A1, FAM90A5, BHLHE40, C1QA, VSIG4,
RGS2, RNASET2, RGPD5, PNRC1, FOSL2, ZC3H12A, GADD45B, FOS, TREM2, CSF2RA, CXCR4, PPP1R15A, CORO7, ZC3H12D, NFKBIZ, WHAMM, HLA-DRB4, ITPRIP, PTGER4, SELENOK, AKAP13, KDM6B, ELF1, CD86, OTUD1,
TMIGD3, TSC22D3, RHOH, SYTL3, RNF125, CCL4, ADAP2, JUND, RHBDF2, KLF4, ADAM28, GPR65, HAVCR2, RHBG, ICOS, PDE4B, BEST1, C1QC, CEBPD, OR5B15P, TNFSF14, HLA-DRB1, DUSP2, PTPN22, SNX9,
CH25H, FCER1G, GPX1P1, TSPYL2, RILPL2, PIM3, SH2B3, LAIR1, RANBP2, NXF1, RELT, ZFP36L1, AIF1, AMD1P4, HAUS3, CATIP, ATF3, PALD1, SH3TC1, LTC4S, HLA-DMA, LY86, FTH1P4, CYLD, BNIP3P37,
CCR4, RAB20, OSM, C3AR1, ARRDC2, BTG2, H3-3B, CYTIP, NMTRS-TGA3-1, IGHD1-1, IGHD1-14, IGHD1-20, IGHD1-26, IGHD1-7, IGHD1OR15-1A, IGHD1OR15-1B, IGHD2-21, IGHD4-11, IGHD4-17, IGHD4-23, IGHD4-4, IGHD4OR15-4A, IGHD4OR15-4B, IGHD5-12, IGHD5-18,
IGHD5-24, IGHD5-5, IGHD5OR15-5A, IGHD5OR15-5B, IGHD6-13, IGHD6-19, IGHD6-25, IGHD6-6, IGHD7-27, IGHVIII-22-2, TRBD1, TRDD1, TRDD2, TRDD3, ADGRD2, TRIM60P10Y, ELOCP4, RELB, KRTAP5-14P, RNF19A, IGHD3OR15-3A, IGHD3OR15-3B, CHD1, DAGLB, IER2,
ELOCP13, TSPY21P, HAMP, MTND3P3, TCF23, JUN, YWHAEP2, SRGN, STX11, TSPY16P, MORN3, SIGLEC10, IGHD2OR15-2A, IGHD2OR15-2B, ICOSLG, GPRIN3, CCL4L2, INPP5D, AHCY, MS4A4A, LCP2, NFATC1, EPC1, CD74, CDY8P,
ELOCP9, NINJ1, PELI1, YWHAE, TRIB1, VSIG1, CCNH, SAT1, LDLRAD4, FAM90A15, MTND3P20, PLAUR, ID2, JMJD1C, LY6G5B, NPIPB11, TSLIG3C, CD4, TANK, HLA-DQB1, FCGR1A, RNF149, ZFP36L2, B3GNT5, SLC16A10,
EIF4A3, CATSPERG, HDGF, DUSP10, CHD2, PIK3IP1, ALOX5AP, CLEC7A, ABL2, CLK1, ANKRD44, FCAR, KPNB1, CCT7, ZNF713, TAGAP, ASTL, CABP4, SLCO2B1, TIPARP, SH2D3A, SERTAD1, IFRD1, SRSF7, SLA,
C5AR2, SARAF, B2M, IGKV2D-36, EXOC3L2, HSPA7, OR7D2, SCIN, MYLIP, FBXW10, KLHL6, JMJD6, CCL3, PLXDC2, BRK1P2, TLCD2, NPFFR1, DNAJB1, CD84, MOGAT3, SPP1, SCIMP, KMT2E, FLT3LG, HERPUD1,
MS4A6A, SAE1, HLA-DPB1, HLA-H, MPV17L, GEM, CCT3, STK17B, PKD1L2, PCDHGA8, RASSF5, CCT4, CHMP1B, ELOCP10, ELOCP34, TREM1, CRIPTOP1, ADORA3, SLC25A45, SLC26A8, JPT2, NUGGC, SSRP1, IL21R, SIGLEC11
